Laticauda colubrina: curated Gene Ontology annotations
Source: UniProt-GOA
Evidence codes: EXP inferred from experiment; ISS sequence or structural similarity

extracellular region (cellular component, GO:0005576)
- P0C8R7 (Toxin Lc a): located in, EXP PMID:7159381
- P10117 (Basic phospholipase A2 homolog 1): located in, EXP PMID:3178739
- P0C8R8 (Toxin Lc b): located in, EXP PMID:7159381

mitochondrial inner membrane (cellular component, GO:0005743)
- MT-CYB (Cytochrome b): located in, ISS
